GO term: hydrolase activity, acting on glycosyl bonds
Species: Homo sapiens
Database: Gene Ontology annotations
Description: Catalysis of the hydrolysis of any glycosyl bond.
Identifier: GO:0016798
Synonyms: glycosidase activity
Parent terms: is a hydrolase activity
Child terms with annotated genes: hydrolase activity, hydrolyzing O-glycosyl compounds (91); hydrolase activity, hydrolyzing N-glycosyl compounds (36)
Aspect: molecular function
Evidence codes: IBA biological aspect of ancestor; IDA direct assay; IEA electronic annotation

Genes annotated directly (5):
- CTBS (chitobiase): enables, IDA PMID:1527079; IDA PMID:16115860; IDA (part of carbohydrate catabolic process; has input alpha-D-Manp-(1->3)-[alpha-D-Manp-(1->6)]-beta-D-Manp-(1->4)-beta-D-GlcpNAc-(1->4)-D-GlcpNAc; has output N-[(3R,4R,5S,6R)-5-[(2S,3S,4S,5R,6R)-3,5-Dihydroxy-4-[(2S,3S,4S,5S,6R)-3,4,5-trihydroxy-6-(hydroxymethyl)oxan-2-yl]oxy-6-[[(2S,3S,4S,5S,6R)-3,4,5-trihydroxy-6-(hydroxymethyl)oxan-2-yl]oxymethyl]oxan-2-yl]oxy-2,4-dihydroxy-6-(hydroxymethyl)oxan-3-yl]acetamide) PMID:16115860; IDA PMID:16794344; 2 more
- CLN5 (CLN5 lysosomal BMP synthase): enables, IBA
- MACROD1 (mono-ADP ribosylhydrolase 1): enables, IDA PMID:23474712
- MACROD2 (mono-ADP ribosylhydrolase 2): enables, IDA PMID:23474712
- NEIL1 (nei like DNA glycosylase 1): enables, IDA PMID:17611195

Genes annotated directly: enables, IEA (6):
CD38, HPSE, HPSE2, MANEA, MANEAL, MUTYH

Further genes annotated to more specific terms (114):
- ABHD10 (abhydrolase domain containing 10, depalmitoylase)
- ADPRH (ADP-ribosylarginine hydrolase)
- ADPRHL1 (ADP-ribosylhydrolase like 1)
- ADPRS (ADP-ribosylserine hydrolase)
- AGL (amylo-alpha-1,6-glucosidase and 4-alpha-glucanotransferase)
- AMY1A (amylase alpha 1A)
- AMY1B (amylase alpha 1B)
- AMY1C (amylase alpha 1C)
- AMY2A (amylase alpha 2A)
- AMY2B (amylase alpha 2B)
- APEX1 (apurinic/apyrimidinic endodeoxyribonuclease 1)
- BST1 (bone marrow stromal cell antigen 1)
- CEMIP (cell migration inducing hyaluronidase 1)
- CEMIP2 (cell migration inducing hyaluronidase 2)
- CHIA (chitinase acidic)
- CHIT1 (chitinase 1)
- DCTD (dCMP deaminase)
- DNPH1 (2'-deoxynucleoside 5'-phosphate N-hydrolase 1)
- EDEM1 (ER degradation enhancing alpha-mannosidase like protein 1)
- EDEM2 (ER degradation enhancing alpha-mannosidase like protein 2)
- EDEM3 (ER degradation enhancing alpha-mannosidase like protein 3)
- ENGASE (endo-beta-N-acetylglucosaminidase)
- FUCA1 (alpha-L-fucosidase 1)
- FUCA2 (alpha-L-fucosidase 2)
- GAA (alpha glucosidase)
- GALC (galactosylceramidase)
- GANAB (glucosidase II alpha subunit)
- GANC (glucosidase alpha, neutral C)
- GBA1 (glucosylceramidase beta 1)
- GBA2 (glucosylceramidase beta 2)
- GBA3 (glucosylceramidase beta 3 (gene/pseudogene))
- GBE1 (1,4-alpha-glucan branching enzyme 1)
- GLA (galactosidase alpha)
- GLB1 (galactosidase beta 1)
- GLB1L (galactosidase beta 1 like)
- GLB1L2 (galactosidase beta 1 like 2)
- GLB1L3 (galactosidase beta 1 like 3)
- GM2A (ganglioside GM2 activator)
- GNE (glucosamine (UDP-N-acetyl)-2-epimerase/N-acetylmannosamine kinase)
- GUSB (glucuronidase beta)
- GUSBP11 (GUSB pseudogene 11)
- HEXA (hexosaminidase subunit alpha)
- HEXB (hexosaminidase subunit beta)
- HEXD (hexosaminidase D)
- HYAL1 (hyaluronidase 1)
- HYAL2 (hyaluronidase 2)
- HYAL3 (hyaluronidase 3)
- HYAL4 (hyaluronidase 4)
- IDUA (alpha-L-iduronidase)
- IL18R1 (interleukin 18 receptor 1)
- IL18RAP (interleukin 18 receptor accessory protein)
- IL1R1 (interleukin 1 receptor type 1)
- IL1RAP (interleukin 1 receptor accessory protein)
- IL1RAPL1 (interleukin 1 receptor accessory protein like 1)
- IL1RAPL2 (interleukin 1 receptor accessory protein like 2)
- IL33R (interleukin 33 receptor)
- IL36R (interleukin 36 receptor)
- KL (klotho)
- KLB (klotho beta)
- LALBA (lactalbumin alpha)
- LCT (lactase)
- LCTL (lactase like)
- LYG1 (lysozyme g1)
- LYG2 (lysozyme g2)
- LYZ (lysozyme)
- LYZL1 (lysozyme like 1)
- LYZL2 (lysozyme like 2)
- LYZL4 (lysozyme like 4)
- LYZL6 (lysozyme like 6)
- MAN1A1 (mannosidase alpha class 1A member 1)
- MAN1A2 (mannosidase alpha class 1A member 2)
- MAN1B1 (mannosidase alpha class 1B member 1)
- MAN1C1 (mannosidase alpha class 1C member 1)
- MAN2A1 (mannosidase alpha class 2A member 1)
- MAN2A2 (mannosidase alpha class 2A member 2)
- MAN2B1 (mannosidase alpha class 2B member 1)
- MAN2B2 (mannosidase alpha class 2B member 2)
- MAN2C1 (mannosidase alpha class 2C member 1)
- MANBA (mannosidase beta)
- MBD4 (methyl-CpG binding domain 4, DNA glycosylase)
- MGAM (maltase-glucoamylase)
- MGAM2 (maltase-glucoamylase 2 (putative))
- MOGS (mannosyl-oligosaccharide glucosidase)
- MPG (N-methylpurine DNA glycosylase)
- MYORG (myogenesis regulating glycosidase)
- NAGA (alpha-N-acetylgalactosaminidase)
- NAGLU (N-acetyl-alpha-glucosaminidase)
- NAGPA (N-acetylglucosamine-1-phosphodiester alpha-N-acetylglucosaminidase)
- NEIL2 (nei like DNA glycosylase 2)
- NEIL3 (nei like DNA glycosylase 3)
- NEU1 (neuraminidase 1)
- NEU2 (neuraminidase 2)
- NEU3 (neuraminidase 3)
- NEU4 (neuraminidase 4)
- NTHL1 (nth like DNA glycosylase 1)
- OARD1 (O-acyl-ADP-ribose deacylase 1)
- OGA (O-GlcNAcase)
- OGG1 (8-oxoguanine DNA glycosylase)
- OTOG (otogelin)
- OTOGL (otogelin like)
- OVGP1 (oviductal glycoprotein 1)
- PARG (poly(ADP-ribose) glycohydrolase)
- PCNA (proliferating cell nuclear antigen)
- PGGHG (protein-glucosylgalactosylhydroxylysine glucosidase)
- QNG1 (Q-nucleotide N-glycosylase 1)
- SARM1 (sterile alpha and TIR motif containing 1)
- SI (sucrase-isomaltase)
- SIRAL1 (SIR2 antiphage like 1)
- SMUG1 (single-strand-selective monofunctional uracil-DNA glycosylase 1)
- SPACA5 (sperm acrosome associated 5)
- SPAM1 (sperm adhesion molecule 1)
- TDG (thymine DNA glycosylase)
- TREH (trehalase)
- UNG (uracil DNA glycosylase)
